Organism: Mus musculus (genes given as human orthologs)
Source: Harmonizome dataset Allen Brain Atlas Adult Mouse Brain Tissue Gene Expression Profiles
Set type: tissue
Association: gene-tissue associations by differential expression of gene across tissues
Measurement: gene expression by in situ hybridization

High expression (262):
TYW2, JAKMIP2, ACAD11, PIGO, QTRT2, NOD1, GMPR, UBE2R2, CREB3L2, TTI2, GLIS2, DIS3, CCDC68, SFMBT1, LYSMD1, EPHB2, ZBTB25, HIKESHI, ASPG, TRIM72, DSCC1, FKBP2, NKRF, KRT13, OR13G1,
FBXO5, PCSK7, TMEM81, KCNJ1, NSD1, PAX8, GNE, NUP54, SMAD6, EPS8L1, DIPK1A, SEC14L4, URB2, FBXO7, ARL4C, CEP290, G6PC2, NDUFA9, FMO3, SFTPC, TMEM86B, CCDC102A, UBR1, GPATCH11, GPR143,
DCUN1D4, EIF4B, GPR107, SCGB3A1, TMEM87A, LOC390937, COL14A1, MRGPRF, MSH2, DCAF15, BEND6, KNOP1, SGCA, ELMOD2, TREX2, WDR7, MPLKIP, SIT1, PSTK, CHMP3, ASIC5, EPC2, ADAM23, SMIM19, ADAM9,
TYMS, CD151, CRYGN, CORO6, RNF223, C5orf47, BBS2, PNKD, ZGRF1, STPG3, RAB32, CELSR2, TM2D1, FARSA, REPS1, SS18L2, LSM3, COQ3, LRRC61, RUVBL2, ZNF444, KLF8, DTWD2, SCAMP1, SAXO6,
MTO1, NAALADL1, TIMM9, SLC9D1, BTBD2, SPDYA, OOEP, CMPK2, ALKBH6, SYNCRIP, COMTD1, WDR81, TMEM80, IFFO1, NXPE3, DDX52, ZNF519, CHPF, KLHL40, ASB14, MFSD8, ARB2A, TMEM102, THOC7, ATP6V0E2,
TATDN1, FAM120B, NR1H2, EHMT2, TERB2, DDX51, RND1, TRPV6, TMEM25, GSTM3, ZBTB1, GLRB, LRRC75B, ARHGAP15, SLC25A40, HAGHL, LIN54, FLT4, STAM, HPD, MVB12B, GALNT12, ACBD3, CPN2, ZDHHC1,
SLC27A2, ZMYM1, P2RY2, N4BP2, CENPL, SHROOM2, TTC33, ADAMTS3, LPCAT2, ZNF326, ZSCAN22, PTPRCAP, CLUH, SURF2, KLHDC7A, TECR, HSPB2, DNASE1L3, TRARG1, ASB12, SIAH3, MAT1A, SYMPK, GGA3, PIGB,
MRPL22, TACR2, ERMP1, GLRA4, ABCF2, AEN, ASAH2, MARF1, NIPA1, ENO3, SLC25A25, IHH, ALMS1, TNNI1, CEP250, STEAP4, TEKT5, MRPS10, RASSF4, STK31, DMXL1, VWA2, HJURP, BABAM2, UFSP2,
HOXC11, DCP2, DOK3, LIPE, TRADD, GDAP2, SALL4, PUS7L, MRM3, WDR5B, FLNC, UBLCP1, GP6, MS4A5, STAR, TLK2, ZCCHC2, TNK2, MAGEA11, ADAM7, ADAM32, MRPL10, CCDC42, SLC7A7, FUT9,
ADAMTS14, CSNK1G2, RPL37, GHRH, GPR157, PRMT1, PTGES3, VAMP8, UBL3, MTPAP, ORC1, NCCRP1, LGI3, FARSB, CPNE1, ITGAX, APLP1, SCAPER, CCDC186, YTHDF3, GIMAP1-GIMAP5, SLC11A2, RADX, LRRC3C, POGLUT1,
MPC1, FERMT3, PHOX2B, DNAJC25, CBLIF, CCDC47, CDK2AP1, CCL1, MRPL20, CASP14, CCDC174, GMNN

Low expression (247):
MYOM3, TMEM119, HK3, NUPR1, FXYD1, OR52I2, SH3YL1, SLC25A35, EPOR, CCL25, PCDHGA6, RBPMS, SYTL4, FBLIM1, CD300E, TMEM237, OSGEP, TDP1, FRMPD2, VWA3A, ZNF354A, COL8A2, SMAGP, SPNS3, MYOD1,
SAP30BP, PRR14, CD79A, WIPF1, KCNG3, GOLGA2, TTLL6, LARGE2, CRIP1, TXNDC2, CYYR1, OSBPL3, MRGPRX4, LRRK2, TPD52, TBC1D21, KRT15, SCARF1, FOS, OR5J2, TRAF4, GARIN1B, RBBP8, PNLIPRP2, GPC6,
SLC66A2, SLC39A1, SVBP, AKR1C4, GPR161, TRPV4, RHOBTB2, SLC26A11, LSR, DNMT3L, LLGL2, GPR26, SUCLG2, SLC12A7, FSHR, CSF2RA, RBM39, CASP7, ALDH6A1, CCNG1, COMMD3-BMI1, FERRY3, PGK2, AKT2, TMEM154,
TBC1D32, PRSS33, MTARC2, PSMB8, SH3BP2, RGL3, PLEK2, AEBP1, KRI1, NECAP2, LYSMD3, GPX7, OXCT1, CIMIP6, ANO2, TMEM168, CPNE2, F3, ACVR2A, ASPN, UGT2A2, FBXW4, ACTL7B, CYBB, RTP2,
MESP1, ILK, NSMCE4A, SLC9A5, UGT2B7, NOX4, SMC1B, CCR8, PPRC1, IL10RB, CLDN8, TOM1, NT5C2, CD19, MAST3, TNFSF8, RGMA, IYD, C1QTNF9B, FCER1G, TNFSF4, CATSPERG, ANAPC16, SLC14A2, CCN1,
TMEM164, CAV3, STON1, XRCC4, TOP2B, XYLT2, C1QTNF2, MCFD2, OTUB2, MYO1E, PCOLCE, LURAP1, GTSF1L, SLC25A18, CNOT6L, SCN7A, LRRC40, MCOLN2, LZIC, ZNF346, COL8A1, MLIP, IGFBP1, SSR3, GPR132,
FAM181B, TXNDC11, RIPOR2, ZNF648, SHISA2, GRM1, AQR, RTCB, IVNS1ABP, C10orf53, HYAL4, WLS, MCM3, TRPC7, C1QC, SURF6, OR11L1, PIP5K1A, FANCC, RASSF1, TP53RK, ADAMTS8, RAMP1, ARL4A, ZNF565,
SLC6A20, CCBE1, ZNF658, SEC63, CLDN4, TCEANC, KANK3, EIF4EBP1, GPR15, PCDHA7, SLC1A3, SHMT1, BSPRY, ZIC2, KRT40, FOXF2, KCNH6, CCNB2, SAR1A, XPO1, IGSF1, PCDHGA2, TMEM95, MFSD11, RTL6,
COL22A1, MPZL3, RIN1, GCAT, FCSK, MAOB, EMC2, SAMD11, CXCR1, GPR146, CYP7B1, GLCE, SNX33, SLC2A13, NR3C1, PPIL6, MATN4, APOLD1, ALOX12, CYP4F12, ARL11, KIF2C, SLCO2A1, HACL2, UGGT2,
ZNF865, RGS8, PLCXD3, SUCO, OSR1, CLDN6, SRPX2, SMTNL2, KLK12, NRXN1, OMP, MYO9B, LAMA4, NPFF, GFPT2, CNTNAP3, USP2, PDX1, PSMB10, RAG1, PRG2, NEDD8

Set: Parvicellular reticular nucleus
